# PMC7566571-supp 075176.120 Supplemental Tables.xlsx-Supplemental Table S4-Down With -3P 2 In HAC Vs -3P 1 84

Organism: Homo sapiens
Source: Enrichr library Rummagene signatures
Set type: gene sets mined from supplementary tables of open-access papers
Resource: https://rummagene.com/

Labelled down (85):
- SKA3 (spindle and kinetochore associated complex subunit 3)
- GINS2 (GINS complex subunit 2)
- ADAM15 (ADAM metallopeptidase domain 15)
- COPZ2 (coat protein complex I subunit zeta 2)
- CLIC3 (CLIC family member 3)
- MAGED1 (MAGE family member D1)
- MYL12A (myosin light chain 12A)
- EFHD1 (EF-hand domain family member D1)
- ACKR3 (atypical chemokine receptor 3)
- AHNAK2 (AHNAK nucleoprotein 2)
- MLEC (malectin)
- KATNAL1 (katanin catalytic subunit A1 like 1)
- PSMA3 (proteasome 20S subunit alpha 3)
- COL2A1 (collagen type II alpha 1 chain)
- MTDH (metadherin)
- ATP8B2 (ATPase phospholipid transporting 8B2)
- TMEM9B (TMEM9 domain family member B)
- HMGB2 (high mobility group box 2)
- PTGIS (prostaglandin I2 synthase)
- MCM5 (minichromosome maintenance complex component 5)
- COL11A1 (collagen type XI alpha 1 chain)
- CKB (creatine kinase B)
- TYMS (thymidylate synthetase)
- SDC4 (syndecan 4)
- MGAT2 (alpha-1,6-mannosyl-glycoprotein 2-beta-N-acetylglucosaminyltransferase)
- COL11A2 (collagen type XI alpha 2 chain)
- DPH5 (diphthamide biosynthesis 5)
- S100A16 (S100 calcium binding protein A16)
- SPCS3 (signal peptidase complex subunit 3)
- HMGCS1 (3-hydroxy-3-methylglutaryl-CoA synthase 1)
- THOC7 (THO complex subunit 7)
- PHF19 (PHD finger protein 19)
- CHIC2 (cysteine rich hydrophobic domain 2)
- VSIR (V-set immunoregulatory receptor)
- MYADM (myeloid associated differentiation marker)
- TMBIM1 (transmembrane BAX inhibitor motif containing 1)
- TCTA (T cell leukemia translocation altered)
- MAGEH1 (MAGE family member H1)
- CDKN3 (cyclin dependent kinase inhibitor 3)
- NAP1L5 (nucleosome assembly protein 1 like 5)
- MARCKS (myristoylated alanine rich protein kinase C substrate)
- MAP1LC3A (microtubule associated protein 1 light chain 3 alpha)
- RHOB (ras homolog family member B)
- TOR1A (torsin family 1 member A)
- TAGLN (transgelin)
- LOXL4 (lysyl oxidase like 4)
- TK1 (thymidine kinase 1)
- SAR1B (secretion associated Ras related GTPase 1B)
- ENO3 (enolase 3)
- CRIP2 (cysteine rich protein 2)
- PLPP1 (phospholipid phosphatase 1)
- FGFR3 (fibroblast growth factor receptor 3)
- UBE2C (ubiquitin conjugating enzyme E2 C)
- CDC45 (cell division cycle 45)
- HAPLN1 (hyaluronan and proteoglycan link protein 1)
- MYL12B (myosin light chain 12B)
- CKS2 (CDC28 protein kinase regulatory subunit 2)
- ATP1B1 (ATPase Na+/K+ transporting subunit beta 1)
- HTATIP2 (HIV-1 Tat interactive protein 2)
- SSR1 (signal sequence receptor subunit 1)
- ANAPC13 (anaphase promoting complex subunit 13)
- RASSF7 (Ras association domain family member 7)
- SRPRB (SRP receptor subunit beta)
- SMARCC1 (SWI/SNF related BAF chromatin remodeling complex subunit C1)
- TMEM245 (transmembrane protein 245)
- SOX8 (SRY-box transcription factor 8)
- SLC11A2 (solute carrier family 11 member 2)
- MCM2 (minichromosome maintenance complex component 2)
- KLF2 (KLF transcription factor 2)
- ADCY9 (adenylate cyclase 9)
- WRAP73 (WD repeat containing, antisense to TP73)
- HRCT1 (histidine rich carboxyl terminus 1)
- FAM111A (FAM111 trypsin like peptidase A)
- UHRF1 (ubiquitin like with PHD and ring finger domains 1)
- GPX8 (glutathione peroxidase 8 (putative))
- CDIPT (CDP-diacylglycerol--inositol 3-phosphatidyltransferase)
- PSTPIP1 (proline-serine-threonine phosphatase interacting protein 1)
- ST3GAL5 (ST3 beta-galactoside alpha-2,3-sialyltransferase 5)
- RAB5C (RAB5C, member RAS oncogene family)
- KDELR3 (KDEL endoplasmic reticulum protein retention receptor 3)
- NUDT21 (nudix hydrolase 21)
- EEF2K (eukaryotic elongation factor 2 kinase)
- TSPAN3 (tetraspanin 3)
- EPYC (epiphycan)
- SLC7A1 (solute carrier family 7 member 1)

Study: PMC7566571
